# D-glucuronate transmembrane transporter activity

Organism: Gallus gallus
Source: Gene Ontology annotations
Aspect: molecular function
Evidence codes: IEA electronic annotation

Enables the transfer of D-glucuronate, the D-enantiomer of glucuronate, from one side of a membrane to the other.

Genes annotated directly (1):
- SLC17A5 (solute carrier family 17 member 5): enables, IEA

Identifier: GO:0042880
Parent terms: is a glucuronate transmembrane transporter activity
